# HOXD8 (homeobox D8)

Organism: Homo sapiens
Source: ChEA3 tissue library, brain
Content: genes co-expressed with the factor in samples of this tissue

Co-expressed genes (300):
CHCHD2, HES5, ACKR3, HOXC4, PCDH8, AC016739.2, RPS13, SOX3, RPS24, AC004556.1, RPS2, IGDCC3, RGMA, CTB-63M22.1, RPS4XP1, HOXB4, RPL10A, IRX5, FOXB1, IRX3, RPS8, POU3F2, RPL22, MTCO3P22, RANBP1,
ZNF90, FBL, FAU, RPL13A, RP11-864N7.2, RPL11, RPS21, ELFN1, RPS16, E2F3, HMGB1P5, AC090498.1, RPSA, AC010970.2, RPL7A, RPL23, ANP32B, RPL13, COX5A, RPL12, SCUBE2, RPL28, RPS5, RPL36, CRABP2,
IGF2BP1, RPL19, RPL17, PABPC1, NOP53, HNRNPD, RPL32, RPL3P4, RPL35, ATP5F1AP2, RPLP0P2, RACK1, AC018738.2, STAB1, ZFP36L1, RPS25, NACA, RP11-234N17.1, RPS4Y1, HOXB3, HS3ST3A1, RPL36A, SNRPD1, RPS28, RP3-417G15.1,
RPL37A, HNRNPM, DEK, FZD2, SNRPA, RPL35A, RPS27, NUCLEOLIN, RPLP2, PCBP2, RPS12, RPL27, RP11-36C20.1, RPL23A, RPL6, UQCRH, RPS17, UQCRFS1, NACA4P, ZRSR2, YBX1, CCDC34, RPL24, RPL31, TMA7,
BTG1, SELENOH, PABPN1, RPS29, GCSH, DTX4, TSPAN18, HNRNPAB, ECI1, TKT, RPL4, NME2, CTD-3088G3.4, SRSF9, LRRC75A, DNMT1, HOXB2, SNRPC, RPL5, LSM4, RPL17-C18orf32, RPL18, CTD-2287O16.1, CIMIP2A, NDUFC2-KCTD14,
RPS26, RPL38, SNRPF, PDPN, FZD10, SMARCC1, ERAS, AC006386.1, AC012005.1, RPS20, RCN1, OR7E91P, CDT1, TIMM10, RPS28P7, DBX2, RPL23AP42, ZNF503, MTRNR2L3, SOX2, RPS6, DUT, RP11-452G18.2, RP11-475C16.1, PRICKLE4,
PRDM13, RP11-691N7.6, C1QBP, HMGN1, CHCHD1, LMNB1, RPS23, EID1, H3-3A, SERBP1, TYMS, RPL26, H2AX, RP11-254G11.1, RPS15, RP4-765C7.2, NACA2, GS1-44D20.1, RPL30, SERF2, NSUN5P2, EIF5AL1, HOXA4, EEF1B2, RPL36AL,
GADD45GIP1, RPL14, UBE2D2, FAM181A, ODC1, GATC, RPS19, EIF3CL, PDCD5, HOXD4, YIPF2, BTF3, FAM110A, SLC2A4, CENPH, HIC2, GGCX, PCBP1, GLRX5, NPPC, RP11-621K7.1, MRPS24, ANAPC11, NDUFAF8, PTMA,
RPL21P122, MIDN, RPLP0, PTMAP2, RPLP1, ATP5ME, CMTM7, HINT1, MEX3A, NAP1L1, NMU, CENPV, LOC102724594, RAN, IMPA2, AC000089.3, EIF3K, PHB2, HNRNPA1L3, PAX7, UBE2I, TUFM, NDNF, RPL27A, AC107983.4,
MIF, HIGD2A, RPL18A, HES4, NAP1L1P1, CTD-2192J16.22, TCF3, COX7C, DEFA9P, GLI2, MZT2B, EIF3F, HOXD3, RPS18, RPL37, MRPL11, FABP5, MAIP1, RP1-107N3.2, CBX1, ATP5F1E, KXD1, HIGD1AP15, RP11-290O12.1, ATF4P1,
ATF4P2, ELAVL1, CDH4, SSB, RPL9, TUBB4BP1, TIMM13, PSMA6P3, RPL23AP17, RP4-785J1.1, GPM6BP1, GPM6BP2, TRBV8-2, NDUFS6, RP11-61D1.2, BUB1P1, C11orf98, NAMPTP3, CTD-3093M3.1, RP11-338I24.1, KHDRBS1, CTD-2287O16.3, BNIP3P23, AC024361.1, RPEP6,
RP11-1137G4.5, KRTAP4-2, RARRES2P8, RP11-369K17.2, SLC25A3, MRPL57, TXNDC17, CHEK2P5, AC017019.1, LCE3E, RP11-450H5.4, AC126407.1, AC005034.2, RPL13AP20, YAP1P2, RP11-586D5.3, RP11-433B3.1, RCC1, RP11-114H7.3, RP11-960H2.1, RP11-536C10.21, RP11-470B22.1, RP3-337H4.6, RP11-647P12.2, AL031601.4
